Organism: Drosophila melanogaster
Source: FlyBase phenotype annotations (phenotypic class, or the anatomical structure affected)

Genes whose perturbation gives this phenotype (1):
- lz (lozenge): lz<3> PMID:10993675

Phenotype: sensillum coeloconicum
